COV434
Homo sapiens, Enrichr library DepMap WG CRISPR Screens Broad CellLines 2019

Set type: genes whose CRISPR knockout reduces the fitness of a cancer cell line
Resource: https://depmap.org/

Genes (391):
ABCB10 ABCG1 ABT1 ACD ACLY ACTR5 ADAM11 ADAR ADNP AGAP2 AHCYL1 AKIRIN1 ALG8 ANKRD17 ANKS6 ARHGEF7 ARMC5 ARMC6 ASF1B ASPM ATAD5 ATP1B3 ATP23 ATP5F1A ATP5PB
ATP5PF ATP5PO ATP6V0D1 ATXN7L3 BCL9L BIRC6 BLTP2 BPTF BRAP BRAT1 C6orf15 CABIN1 CAMLG CCDC144A CCDC144NL CCDC43 CCM2 CCND3 CCP110 CD2BP2 CDCA3 CDH10 CDH15 CDK4 CDK5RAP2
CELF1 CENPF CENPP CEP152 CEP97 CEPT1 CHD1 CHD8 CHTF18 CIAO2A CIT CLPB COA5 COG7 COQ5 COX18 COX4I1 COX6A1 COXFA4 CPAMD8 CRAMP1 CREBBP CS CTBP2 CTDNEP1
CTDSPL2 CTU1 CWC25 CYB5R4 CYP4F11 DARS2 DAXX DCPS DDN DDRGK1 DDX19B DIDO1 DMKN DNAJA1 DNAJB6 DNAJC19 DNM1 DNMT1 DPH1 DPH2 DPM1 DPM3 DPPA5 DROSHA DSCC1
DTD2 EED ELOA ELOF1 ENSA EP300 EPC2 ERCC4 EZH2 FAM120A2P FANCF FASN FBXO28 FBXW11 FCGR1BP FIS1 FLII FOXK1 FZR1 GATAD2A GGT1 GIGYF2 GON4L GPAT2 GPAT4
GPHRA GPR61 GSC2 GTF3C3 GTPBP10 GTSE1 H1-4 H2AC14 H2BC10 H2BC15 H2BC18 H2BC3 H3C3 H4C12 HAX1 HIGD2A HK2 HMGXB3 HNRNPA1 HNRNPA2B1 HSP90AB1 HSPA8 HTRA2 IBA57 IDH3A
IMPDH1 INO80B INTS12 KIF18B KIF20A KIF22 KIF2C KLF7 KMT2A KMT2B KMT2D KNTC1 KRIT1 KRT17 LAMTOR1 LARP4 LCMT1 LDLR LENG1 LIN54 LTB4R2 LURAP1 MAD2L1BP MAN1A2 MAP2K5
MARCHF5 MCM10 MCRS1 MDM2 MEAF6 MED27 MED31 MEN1 METTL23 MICOS13 MLLT3 MOGS MON2 MRM2 MRPL1 MRPL24 MRPL37 MRPL46 MRPL48 MRPL51 MRPL58 MRPS17 MRPS2 MRPS28 MRPS30
MRTFA MSRB1 MTERF4 MTRNR2L1 MYCBP MZF1 NAA30 NCOA4 NDUFA10 NDUFA9 NDUFAF1 NDUFAF7 NDUFB3 NDUFB7 NDUFB9 NDUFC2 NDUFS1 NDUFS8 NEK6 NEMF NFATC2IP NFIB NFX1 NFYA NIPBL
NISCH NPIPA5 NPIPB6 NPM3 NR4A2 NR5A2 NSMCE4A NSUN4 NUDCD2 NUFIP1 OGA OR1E2 OSBP PA2G4 PAGR1 PARN PAXIP1 PCGF2 PCNT PCNX3 PDE12 PDS5A PEF1 PFDN4 PGLS
PGM5 PHIP PIAS1 PIAS4 PLEKHN1 POLE3 POLG POLR1G PPIAL4D PPME1 PPP1CC PPP1R14B PPP6R2 PRAMEF17 PRAMEF5 PRCC PRDX1 PRKAR1A PRMT7 PRODH PRR13 PSAT1 PTAR1 PTCD1 PUM1
QRICH1 RAB5C RABL2A RAD1 RANBP3 RAP1B RASA2 RBFOX2 RBM4 RBSN RER1 RFC1 RHEB RHOA RNASEH1 RNASEH2A RNF103 RNH1 RPL13A RPUSD3 SCGB1D1 SEPHS1 SETX SGCE SGPP1
SIVA1 SLBP SLC16A1 SLC25A28 SLC27A5 SLC35B2 SLC38A2 SLC39A10 SLX9 SMARCA5 SMG8 SMUG1 SOX17 SOX5 SPAG5 SPDYE1 SPICE1 SRD5A3 SSR2 SUB1 SURF4 SYT5 SYVN1 TADA1 TAF12
TAF3 TAF4 TAF5L TAF6L TBC1D28 TBC1D29P TBP TEAD3 TEAD4 TEPSIN THUMPD1 TIPRL TLK2 TM2D2 TMA7 TMED10 TMEM127 TMEM82 TOX4 TRIM37 TRIT1 TRMT10C TSC22D2 TTC5 TTF1
TUBD1 TWF1 TYMS UBE2C UBE2J2 UBE2O UBE2Q1 UBE2S UBE4B UBIAD1 UPF3A UQCC1 UQCC2 USP19 VGLL2 VPS16 VPS37C VPS45 VPS54 VPS72 WARS2 WDR48 WDR83 WDR86 WDR88
WDR89 WT1 WWTR1 ZBTB45 ZBTB7A ZC3H3 ZFAND3 ZNF335 ZNF383 ZNF506 ZNF511 ZNF606 ZNF622 ZNF644 ZNF658 ZNHIT1
